Relations of Homo sapiens CEP162 in curated interaction databases, through Pathway Commons

CEP162 interacts with ACTB (IntAct/BioGRID) [PMID 26496610]; ANKRD28 (IntAct/BioGRID) [PMID 24255178]; ANLN (IntAct/BioGRID) [PMID 26496610]; APEX1 (BioGRID) [PMID 28986522]; ARF4 (BioGRID) [PMID 35844135]; ATXN1 (IntAct) [PMID 32814053]; ATXN10 (IntAct/BioGRID) [PMID 26638075]; BAG3 (IntAct/BioGRID) [PMID 26496610]; BBS4 (IntAct/BioGRID) [PMID 26638075]; BSPRY (IntAct/BioGRID) [PMID 26638075]; C2CD3 (IntAct/BioGRID) [PMID 26638075]; CAMSAP1 (IntAct/BioGRID) [PMID 26638075]; CAMSAP2 (IntAct/BioGRID) [PMID 26638075, 34079125]; CAMSAP3 (IntAct/BioGRID) [PMID 26638075]; CAPN6 (IntAct/BioGRID) [PMID 28514442, 33961781]; CC2D1A (IntAct/BioGRID) [PMID 26638075]; CCDC138 (IntAct/BioGRID) [PMID 26638075]; CCDC14 (BioGRID) [PMID 34079125]; CCDC47 (IntAct/BioGRID) [PMID 30021884]; CCDC61 (IntAct/BioGRID) [PMID 26638075]; CCDC66 (IntAct/BioGRID) [PMID 26638075]; CCNB1 (IntAct/BioGRID) [PMID 26638075]; CCP110 (IntAct/BioGRID) [PMID 26638075]; CDC14A (IntAct/BioGRID) [PMID 27880917]; CEP104 (IntAct/BioGRID) [PMID 26638075].
CEP162 interacts with CEP120 (IntAct/BioGRID) [PMID 26638075]; CEP128 (IntAct/BioGRID) [PMID 26638075]; CEP131 (IntAct/BioGRID) [PMID 26638075]; CEP135 (IntAct/BioGRID) [PMID 26638075, 34079125]; CEP170 (IntAct/BioGRID) [PMID 26638075]; CEP20 (IntAct/BioGRID) [PMID 26638075]; CEP290 (IntAct/DIP/BioGRID) [PMID 23644468, 26638075]; CEP55 (IntAct/BioGRID) [PMID 26638075]; CEP72 (IntAct/BioGRID) [PMID 26638075]; CEP89 (IntAct/BioGRID) [PMID 26638075]; CEP97 (IntAct/BioGRID) [PMID 26638075]; CHMP4C (BioGRID) [PMID 31586073]; CKAP2 (IntAct/BioGRID) [PMID 26638075]; CKAP5 (IntAct/BioGRID) [PMID 26638075]; CNTRL (IntAct/BioGRID) [PMID 26638075]; CPNE4 (HPRD) [PMID 12522145]; CPVL (IntAct/BioGRID) [PMID 26638075]; CSNK1E (IntAct/BioGRID) [PMID 26638075]; CSPP1 (IntAct/BioGRID) [PMID 26638075]; DBN1 (IntAct/BioGRID) [PMID 26496610]; DCAF1 (IntAct/BioGRID) [PMID 26638075]; DCAF15 (BioGRID) [PMID 31452512]; DCTN1 (BioGRID) [PMID 34079125]; DISC1 (IntAct) [PMID 31413325]; DNAJA3 (IntAct/BioGRID) [PMID 26638075].
CEP162 interacts with DR1 (IntAct/BioGRID) [PMID 26638075]; ERC1 (IntAct/BioGRID) [PMID 26638075]; EZH2 (BioGRID) [PMID 36517590]; FLNA (IntAct/BioGRID) [PMID 26496610]; GAK (IntAct/BioGRID) [PMID 26496610]; GPATCH1 (IntAct/BioGRID) [PMID 26638075]; HAUS1 (IntAct/BioGRID) [PMID 26638075]; HAUS2 (IntAct/BioGRID) [PMID 26638075]; HAUS3 (IntAct/BioGRID) [PMID 26638075]; HAUS4 (IntAct/BioGRID) [PMID 26638075]; HAUS5 (IntAct/BioGRID) [PMID 26638075]; HAUS6 (IntAct/BioGRID) [PMID 26638075]; HAUS7 (IntAct/BioGRID) [PMID 26638075]; HAUS8 (IntAct/BioGRID) [PMID 26638075]; HERC2 (IntAct/BioGRID) [PMID 26638075]; HOOK2 (IntAct) [PMID 34882091]; IFT74 (IntAct/BioGRID) [PMID 26638075]; IPO5 (IntAct/BioGRID) [PMID 26638075]; IPO7 (IntAct/BioGRID) [PMID 26638075]; IQCB1 (IntAct/BioGRID) [PMID 26638075]; KAT14 (IntAct/BioGRID) [PMID 26638075]; KCTD8 (IntAct/BioGRID) [PMID 28514442, 33961781]; KDM1A (IntAct/BioGRID) [PMID 23455924]; KIAA0753 (IntAct/BioGRID) [PMID 26638075]; KIAA1671 (IntAct/BioGRID) [PMID 26638075].
CEP162 interacts with KIF14 (IntAct/BioGRID) [PMID 26638075]; KRT18 (BioGRID) [PMID 34079125]; KRT19 (BioGRID) [PMID 34079125]; KRT8 (BioGRID) [PMID 34079125]; LCA5 (IntAct/BioGRID) [PMID 26638075]; LONP1 (IntAct/BioGRID) [PMID 26638075]; LRRC49 (IntAct/BioGRID) [PMID 26638075]; LUZP1 (IntAct/BioGRID) [PMID 26638075]; LXN (IntAct/BioGRID) [PMID 17353931]; MAP7D1 (IntAct/BioGRID) [PMID 26638075]; MAP7D2 (IntAct/BioGRID) [PMID 26638075]; MAP7D3 (IntAct/BioGRID) [PMID 26638075]; MAPRE1 (IntAct/BioGRID) [PMID 26496610]; MAPRE3 (BioGRID) [PMID 34079125]; MED4 (IntAct/BioGRID) [PMID 25281560, 26638075]; MIB1 (IntAct/BioGRID) [PMID 26638075]; MIF (BioGRID) [PMID 35271311]; MPHOSPH9 (IntAct/BioGRID) [PMID 26638075]; MTDH (BioGRID) [PMID 22199357]; MYH9 (IntAct/BioGRID) [PMID 26496610]; MYO18A (IntAct/BioGRID) [PMID 26496610]; MYO1C (IntAct/BioGRID) [PMID 26496610]; MYO5C (IntAct/BioGRID) [PMID 26496610]; NDC80 (BioGRID) [PMID 34079125]; NEDD1 (IntAct/BioGRID) [PMID 26638075].
CEP162 interacts with NES (IntAct/BioGRID) [PMID 26496610]; NEURL4 (IntAct/BioGRID) [PMID 26638075]; NFKB1 (IntAct) [PMID 25609649]; NIN (BioGRID) [PMID 28718761]; NINL (IntAct/BioGRID) [PMID 26638075, 28718761]; NME7 (IntAct/BioGRID) [PMID 26638075]; NUP210 (IntAct/BioGRID) [PMID 26638075]; OFD1 (IntAct/BioGRID) [PMID 26638075]; PALLD (IntAct/BioGRID) [PMID 26638075]; PCM1 (IntAct/BioGRID) [PMID 26638075, 34079125]; PCNT (IntAct/BioGRID) [PMID 26638075]; PDLIM7 (IntAct/BioGRID) [PMID 26496610]; PFKL (IntAct/BioGRID) [PMID 26638075]; PGK1 (IntAct/BioGRID) [PMID 26638075]; PIBF1 (IntAct/BioGRID) [PMID 26638075]; PKN2 (IntAct/BioGRID) [PMID 26638075]; PLEKHG1 (IntAct/BioGRID) [PMID 26638075]; PLK1 (IntAct/BioGRID) [PMID 26638075]; PPP1R21 (IntAct/BioGRID) [PMID 26496610]; PRMT1 (IntAct/BioGRID) [PMID 23455924]; PRMT8 (IntAct/BioGRID) [PMID 23455924]; PTEN (BioGRID) [PMID 30631154]; PYCR1 (IntAct/BioGRID) [PMID 26638075]; PYCR2 (IntAct/BioGRID) [PMID 26638075]; RET (BioGRID) [PMID 26638075, 34079125].
CEP162 interacts with RPA1 (IntAct/BioGRID) [PMID 26638075]; RPA2 (IntAct/BioGRID) [PMID 26638075]; RPA3 (IntAct/BioGRID) [PMID 26638075]; RPF2 (IntAct/BioGRID) [PMID 26638075]; RPGRIP1L (IntAct/BioGRID) [PMID 26638075]; SASS6 (BioGRID) [PMID 34079125]; SCO2 (IntAct/BioGRID) [PMID 26638075]; SFN (IntAct/BioGRID) [PMID 36931259]; SKIC3 (IntAct/BioGRID) [PMID 26638075]; SPATA24 (IntAct/BioGRID) [PMID 26638075]; SPICE1 (IntAct/BioGRID) [PMID 26638075]; SPP1 (BioGRID) [PMID 22779921]; SSBP1 (IntAct/BioGRID) [PMID 26638075]; SSX2IP (IntAct/BioGRID) [PMID 26638075]; SYBU (IntAct/BioGRID) [PMID 28514442, 33961781]; SYNPO (IntAct/BioGRID) [PMID 26496610]; TBC1D31 (IntAct/BioGRID) [PMID 26638075]; TCHP (IntAct/BioGRID) [PMID 26638075]; TMEM248 (IntAct/BioGRID) [PMID 26496610]; TOP3A (IntAct/BioGRID) [PMID 26638075]; TP53BP2 (IntAct/BioGRID) [PMID 26638075]; TRIM23 (BioGRID) [PMID 35844135]; TRIM26 (IntAct/BioGRID) [PMID 26496610]; TRIM27 (IntAct/BioGRID) [PMID 26638075]; TRIM36 (BioGRID) [PMID 34079125].
CEP162 interacts with TTF2 (IntAct/BioGRID) [PMID 26638075]; TTK (IntAct/BioGRID) [PMID 26638075]; TXLNA (IntAct/BioGRID) [PMID 26638075]; TXLNG (IntAct/BioGRID) [PMID 26638075]; UBA2 (IntAct/BioGRID) [PMID 26638075]; UNC45A (IntAct/BioGRID) [PMID 26638075]; UPF1 (IntAct/BioGRID) [PMID 26638075]; VIRMA (BioGRID) [PMID 29507755]; WDR83 (IntAct/BioGRID) [PMID 26638075]; WRAP73 (IntAct/BioGRID) [PMID 26638075]; YEATS2 (IntAct/BioGRID) [PMID 26638075]; YEATS4 (BioGRID) [PMID 11521196]; YWHAB (IntAct/BioGRID) [PMID 36931259]; YWHAG (IntAct/BioGRID) [PMID 36931259]; YWHAH (IntAct/BioGRID) [PMID 26638075, 36931259]; YWHAQ (IntAct/BioGRID) [PMID 36931259]; YWHAZ (BioGRID) [PMID 36931259].